GOBP_REGULATION_OF_PEPTIDASE_ACTIVITY
Mus musculus, MSigDB 2026.2.Mm, GO biological process

regulation of peptidase activity

Exact source: GO:0052547

Members (41):
- A2m (alpha-2-macroglobulin)
- Akirin2 (akirin 2)
- Antxr1 (anthrax toxin receptor 1)
- Cast (calpastatin)
- Cav1 (caveolin 1, caveolae protein)
- Crb2 (crumbs family member 2)
- Ecm1 (extracellular matrix protein 1)
- Eppin (epididymal peptidase inhibitor)
- Fetub (fetuin beta)
- Gapdh (glyceraldehyde-3-phosphate dehydrogenase)
- Grn (granulin)
- Mmp2 (matrix metallopeptidase 2)
- Prelid1 (PRELI domain containing 1)
- Prss22 (serine protease 22)
- Psenen (presenilin enhancer gamma secretase subunit)
- Rcn3 (reticulocalbin 3, EF-hand calcium binding domain)
- Renbp (renin binding protein)
- Serpina1a (serine (or cysteine) peptidase inhibitor, clade A, member 1A)
- Serpina1b (serine (or cysteine) preptidase inhibitor, clade A, member 1B)
- Serpina1d (serine (or cysteine) peptidase inhibitor, clade A, member 1D)
- Serpina1e (serine (or cysteine) peptidase inhibitor, clade A, member 1E)
- Serpinb13 (serine (or cysteine) peptidase inhibitor, clade B (ovalbumin), member 13)
- Serpinb1a (serine (or cysteine) peptidase inhibitor, clade B, member 1a)
- Serpinb1b (serine (or cysteine) peptidase inhibitor, clade B, member 1b)
- Serpinb1c (serine (or cysteine) peptidase inhibitor, clade B, member 1c)
- Serpinb8 (serine (or cysteine) peptidase inhibitor, clade B, member 8)
- Serpine1 (serine (or cysteine) peptidase inhibitor, clade E, member 1)
- Serpine2 (serine (or cysteine) peptidase inhibitor, clade E, member 2)
- Sfrp2 (secreted frizzled-related protein 2)
- Spink1 (serine peptidase inhibitor, Kazal type 1)
- Spink2 (serine peptidase inhibitor, Kazal type 2)
- Spink5 (serine peptidase inhibitor, Kazal type 5)
- Spink6 (serine peptidase inhibitor, Kazal type 6)
- Spock3 (sparc/osteonectin, cwcv and kazal-like domains proteoglycan 3)
- Stfa1 (stefin A1)
- Stfa2 (stefin A2)
- Svbp (small vasohibin binding protein)
- Tank (TRAF family member-associated Nf-kappa B activator)
- Timp1 (tissue inhibitor of metalloproteinase 1)
- Timp2 (tissue inhibitor of metalloproteinase 2)
- Vsir (V-set immunoregulatory receptor)
